Organism: Caenorhabditis elegans
Source: Alliance of Genome Resources curated wild-type expression

Genes expressed here (4):
- ced-3 (Cell death protein 3 subunit p17): (Nematoda Life Stage, in situ reporter) PMID:26657541
- egl-1 (Programmed cell death activator egl-1): (Nematoda Life Stage, in situ reporter) PMID:12874127
- egl-18 (Putative transcription factor egl-18): (Nematoda Life Stage, in situ reporter) PMID:11532911
- elt-6 (Transcription factor elt-6): (Nematoda Life Stage, in situ reporter) PMID:11532911

Structure: ABaraapapaad
embryonic cell
Identifier: WBbt:0006245
Parent terms: is a apoptotic cell; is a embryonic cell
